# ganglioside GT1b binding

Organism: Gallus gallus
Source: Gene Ontology annotations
Aspect: molecular function
Evidence codes: IEA electronic annotation

Binding to ganglioside GT1b.

Genes annotated directly (1):
- RTN4R (reticulon 4 receptor): enables, IEA

Identifier: GO:1905576
Parent terms: is a carboxylic acid binding; is a ganglioside binding
